Gene set: GOCC_INTERLEUKIN_23_RECEPTOR_COMPLEX
Species: Mus musculus
Database: MSigDB 2026.2.Mm, GO cellular component
Description: interleukin-23 receptor complex
Exact source: GO:0072536

Members (6):
Il12rb1, Tyk2, Il23r, Jak2, Il23a, Il12b
